Disease: syndromic microphthalmia 5
Species: Xenopus tropicalis
Database: Alliance of Genome Resources disease annotations
Description: A syndromic microphthalmia characterized by unilateral or bilateral microphthalmia or clinical anophthalmia and variable additional features that has material basis in heterozygous mutation in the OTX2 gene on chromosome 14q22.3.
Identifier: DOID:0111806
Synonyms: ANOPHTHALMIA-MICROPHTHALMIA SYNDROME; MCOPS5; MCOPS5 RETINAL DYSTROPHY, EARLY-ONSET, WITH OR WITHOUT PITUITARY DYSFUNCTION,; OTX2-RELATED SYNDROMIC MICROPHTHALMIA; syndromic microphthalmia/anophthalmia due to OTX2 mutation; syndromic microphthalmia type 5
Parent terms: is a autosomal dominant disease; is a syndromic microphthalmia
Evidence codes: IEA electronic annotation

Associated genes (1):
- otx2 (orthodenticle homeobox 2): implicated via orthology, IEA based on OTX2 (Hsa)
